microRNA set: TMLHE
Species: Homo sapiens
Database: miEAA, miRTarBase mature

microRNAs (43):
hsa-miR-1285-5p, hsa-miR-130b-5p, hsa-miR-3127-3p, hsa-miR-3163, hsa-miR-340-5p, hsa-miR-342-3p, hsa-miR-3671, hsa-miR-4659a-3p, hsa-miR-4659b-3p, hsa-miR-4729, hsa-miR-4742-3p, hsa-miR-4753-3p, hsa-miR-494-3p, hsa-miR-496, hsa-miR-5088-3p, hsa-miR-548a-3p, hsa-miR-548ac, hsa-miR-548ae-3p, hsa-miR-548ah-3p, hsa-miR-548aj-3p, hsa-miR-548am-3p, hsa-miR-548aq-3p, hsa-miR-548ar-3p, hsa-miR-548az-3p, hsa-miR-548bb-3p,
hsa-miR-548d-3p, hsa-miR-548e-3p, hsa-miR-548f-3p, hsa-miR-548h-3p, hsa-miR-548j-3p, hsa-miR-548x-3p, hsa-miR-548z, hsa-miR-5582-3p, hsa-miR-5692a, hsa-miR-5696, hsa-miR-579-3p, hsa-miR-660-5p, hsa-miR-664a-3p, hsa-miR-664b-3p, hsa-miR-6756-3p, hsa-miR-6809-3p, hsa-miR-6875-3p, hsa-miR-942-5p
